Gene set: Forbes Albright syndrome
Species: Homo sapiens
Database: Enrichr library Rare Diseases AutoRIF Gene Lists
Set type: genes associated with a disease
Resource: https://amp.pharm.mssm.edu/geneshot/

Genes (9):
AGA, CYP3A4, ITCH, LAT, MEN1, PIP, POMC, POU1F1, PRL
